Transcription factor: SOX18 (SRY-box transcription factor 18)
Species: Homo sapiens
Database: ChEA3 tissue library, skin
Content: genes co-expressed with the factor in samples of this tissue

Co-expressed genes (300):
CDH5, GJA4, ECSCR, GIMAP1-GIMAP5, GRAP, TIE1, MMRN1, ROBO4, VWFP1, HHIP, ANGPT2, CETP, EGFL7, FLT4, RELN, C1orf115, EFEMP1, RAMP3, GPIHBP1, SH2D3C, RP11-735A19.2, BMP6, TMEM235, VN2R10P, BNIP3P30,
REXO1L2P, AC136352.2, PECAM1, FAM231A, USP17L19, RP11-200A13.3, USP17L12, USP17L21, RP11-356C4.6, NOS2P1, MRGPRG, OR52M1, OR51G2, NIPA2P1, TRIM51HP, RP11-69H14.9, TAAR1, BNIP3P36, SCGB1D5P, RP11-451H23.2, GGTLC3, AC006499.4, NIPA2P5, RP3-437C15.2, AP000435.3,
SLC9B1P3, OR6M3P, PPP1R26P2, OR51A6P, GS1-590J6.2, CICP2, GGTLC2, OR6K2, RP11-129H15.4, RP11-393K19.1, OR2AJ1, RP11-81M19.1, PHKG1P2, OR5D14, CLDN5, NOS2P2, GGTLC1, NTF6G, CTD-2022H16.3, PDGFB, SOCS5P2, CYP2D6, APOA5, TFAP2D, FAM90A17,
SLC32A1, OR10T1P, AC073135.3, RP11-339F13.2, RP11-44K6.5, PDE2A, RP4-730D4.1, OR1N2, TM4SF18, VWF, OR5H15, AC020915.2, MRPS17P9, OR2AG1, ART1, SOCS5P1, RP11-382B18.3, RP13-75G22.1, LHFPL7, ADGRB1, NLRP6, AC080125.1, RP13-395E19.2, ICAM2, RP11-44F21.4,
CICP9, AC139712.2, PRELID3BP6, ABHD17AP4, PCDHA14, RP11-637O19.3, RP11-626K17.5, CDC37P1, MROH3P, TRIM43CP, GPR148, RP11-395L14.13, CSPG4P13, USP17L15, GMCL1P2, KRT18P29, ESM1, HMGB3P6, PMM2P1, RAMP2, ABCA4, TPBGL, RP11-616L12.4, KRT18P54, GPRASP3P1,
RP4-614C10.4, GPR25, TXNDC5, NDUFAF4P1, DIPK2B, SLC22A7, DYNC1I2P1, SBF1P1, SPATA31E1, RP11-373N24.2, OSBPL9P4, ERG, MRGPRE, APLN, ESAM, OR11I1P, RP11-173G21.1, HTR3E, KRT8P35, RP11-147L13.7, PRAMEF14, RP11-227D13.2, AGRP, SCRT2, DUSP8P1,
RP11-433C9.3, GGTLC5P, GGT3P, AC009948.7, GRK1, RP11-101B14.1, MFNG, DNAJA1P1, RP5-981L23.2, RP11-757F18.3, SOX17, ABHD17AP6, EIF4BP3, BCL6B, MYLK2, RP11-313I2.13, AC112198.1, ZNF705A, GGT1, CICP13, KRT8P38, CCM2L, AC255361.1, RP1-180M12.1, USP17L22,
REM1, CA15P2, GIMAP8, KHSRPP1, GRID2IP, ZAN, VWA2, USP17L20, RP11-73B2.6, PCDHB8, RP11-45H22.2, FAM124B, ZNF541, SIRPAP1, DYSF, RP4-592A1.2, GPR146, HCRTR1, TDRD5, CD34, HNRNPA1P10, STAC2, CTD-2272D18.2, AC005539.2, RP11-529J17.1,
SETP20, C19orf67, ADAMTS7P3, CAVIN2, HK2P1, ABCB11, GIMAP5, TSPAN12, HOXD1, RAB1C, TMEM88, GCM2, RP11-284B18.3, PROX1, SELP, TUBB8P9, EGLN1P1, NOS3, PHF24, GIMAP6, USP17L16P, ELOA3BP, USP24P1, SSTR3, SEMA3G,
KANK3, EDN1, DPRXP7, FABP4, TBX1, PTCHD3, ADGRF5, ADGRF3, GRM1, FOXI3, BMX, ALPK3, PLSCR4, DUX4, KIR2DL3, OR2AG2, PTPRB, OR2B2, MMRN2, PALD1, RP11-248C1.3, CH17-140K24.8, PLEKHA7, KRT17P3, TUBB8P4,
SCN10A, RP4-560B9.4, SFRP5, CTD-3214H19.4, RP11-443I9.1, LMO2, RP11-758I14.2, GABRR2, DGKZP1, HYAL2, ANP32BP1, WFIKKN2, FBN3, DEPP1, CHRDL2, ARHGEF15, RPS3AP25, EXOC3L1, LETM1P2, POM121L6P, LDC1P, DOC2GP, RP11-359B20.1, ADAMTS17, MTATP6P7,
HNRNPA1P7, RP11-583F24.6, DMTN, GIMAP4, CCKBR, IL3RA, BRAT1, S1PR1, RP5-837M10.1, MYCT1, ZNF727, EPO, MAGED4, ZNF209P, CTD-3006G17.2, FGD5, AHCYP2, CPNE6, EXOC6, SPPL2B, AC139103.1, GIMAP7, DIPK1B, ELAPOR2, OTOG
